Lewy Body Disease
Homo sapiens, Harmonizome dataset HuGE Navigator Gene-Phenotype Associations

A dementia and a synucleinopathy that is characterized by the development of abnormal proteinaceous (alpha-synuclein) cytoplasmic inclusions, called Lewy bodies, throughout the brain that results in progressive decline in mental abilities. (Human Disease Ontology, DOID_12217)

Set type: phenotype
Association: gene-phenotype associations by automated GWAS curation
Measurement: genetic association by text-mining

Genes (30):
APOE, BCHE, BDNF, CHRFAM7A, COMT, CST3, CYP2D6, DNAJC13, DYRK1A, GBA1, HLA-DQB1, HLA-DRB1, HLA-DRB3, HLA-DRB4, HLA-DRB5, LRRK2, MAOA, MAOB, MAPT, NOS2, NOS3, NR4A2, PARK7, PSEN1, SEPTIN3,
SLC6A4, SNCA, SPP1, TFAM, VPS35
